Organism: Schizosaccharomyces pombe
Source: Gene Ontology annotations
Aspect: biological process
Evidence codes: EXP inferred from experiment; IBA biological aspect of ancestor; IMP mutant phenotype

Genes annotated directly (3):
- cid14 (TRAMP complex poly(A) polymerase subunit Cid14): involved in, EXP PMID:19693008
- mlo3 (RNA-binding protein Mlo3): involved in, IMP PMID:21436456
- rrp6 (exosome 3'-5' exoribonuclease subunit Rrp6): involved in, EXP PMID:19693008; IBA

GO term: nuclear polyadenylation-dependent antisense transcript catabolic process
The chemical reactions and pathways occurring in the nucleus and resulting in the breakdown of an antisense transcript, initiated by the enzymatic addition of a sequence of adenylyl residues (polyadenylation) at the 3' end the target antisense transcript.
Identifier: GO:0071040
Parent terms: is a antisense RNA transcript catabolic process
